Organism: Homo sapiens
Source: Harmonizome dataset DISEASES Curated Gene-Disease Association Evidence Scores
Set type: disease
Association: gene-disease associations by integrating evidence from manual literature curation
Measurement: association by literature curation

Genes (12):
- CASK (calcium/calmodulin dependent serine protein kinase)
- OCRL (OCRL inositol polyphosphate-5-phosphatase)
- UPF3B (UPF3B regulator of nonsense mediated mRNA decay)
- TAFAZZIN (tafazzin, phospholipid-lysophospholipid transacylase)
- SLC16A2 (solute carrier family 16 member 2)
- FLNA (filamin A)
- FMR1 (fragile X messenger ribonucleoprotein 1)
- PRPS1 (phosphoribosyl pyrophosphate synthetase 1)
- RPS6KA3 (ribosomal protein S6 kinase A3)
- MED12 (mediator complex subunit 12)
- PORCN (porcupine O-acyltransferase)
- WAS (WASP actin nucleation promoting factor)

Gene list: x-linked disease
A monogenic disease that has_material_basis_in muations in genes on the X chromosome. (Human Disease Ontology, DOID_0050735)
